# phosphatidylinositol biosynthetic process

Organism: Xenopus tropicalis
Source: Gene Ontology annotations
Aspect: biological process
Evidence codes: IBA biological aspect of ancestor; IEA electronic annotation; ISS sequence or structural similarity

The chemical reactions and pathways resulting in the formation of phosphatidylinositol, any glycophospholipid in which the sn-glycerol 3-phosphate residue is esterified to the 1-hydroxyl group of 1D-myo-inositol.

Genes annotated directly (5):
- cdipt (CDP-diacylglycerol--inositol 3-phosphatidyltransferase): acts upstream of or within, IEA | involved in, IBA
- mboat7 (membrane bound O-acyltransferase domain containing 7): involved in, IBA
- pi4k2a (phosphatidylinositol 4-kinase type 2 alpha): acts upstream of or within, ISS
- vac14 (Vac14 homolog): acts upstream of or within, IEA | involved in, IBA
- mrpl47 (mitochondrial ribosomal protein L47): involved in, IBA

Identifier: GO:0006661
Synonyms: phosphatidylinositol anabolism; phosphatidylinositol biosynthesis; phosphatidylinositol formation; phosphatidylinositol synthesis; phosphoinositide biosynthesis; phosphoinositide biosynthetic process
Parent terms: is a glycerophospholipid biosynthetic process; is a phosphatidylinositol metabolic process
